Organism: Schizosaccharomyces pombe
Source: PomBase single-locus phenotype annotations

Genes whose perturbation gives this phenotype (4):
- meu10 (GPI-anchored protein Meu10): meu10delta (deletion, microscopy) PMID:11895484
- mug28 (RNA-binding protein Mug28, implicated in mRNA processing): mug28delta (deletion, microscopy) PMID:20410137
- bgs2 (spore wall 1,3-beta-glucan synthase catalytic subunit Bgs2): bgs2delta (deletion, microscopy) PMID:10922478
- chs1 (chitin synthase I): chs1delta (deletion, microscopy) PMID:10632879

Phenotype: irregular ascospore wall
A physical cellular phenotype in which the outer surface of the ascospore wall is rougher and less regular than normal.
Identifier: FYPO:0004925
Synonyms: irregular ascospore wall surface texture; irregular spore wall; rough ascospore wall
Parent terms: is a abnormal ascospore wall morphology
